Amino acid permease/ SLC12A domain
Saccharomyces cerevisiae, YeastEnrichr library InterPro Domains 2019

Set type: genes whose proteins contain a domain or belong to a family

Genes (20):
- AGP1 (amino acid transporter AGP1)
- AGP2 (Agp2p)
- AGP3 (amino acid permease AGP3)
- ALP1 (arginine permease ALP1)
- BAP2 (branched-chain amino acid permease BAP2)
- BAP3 (amino acid transporter BAP3)
- CAN1 (arginine permease CAN1)
- DIP5 (dicarboxylic amino acid permease)
- GAP1 (amino acid permease GAP1)
- GNP1 (glutamine permease GNP1)
- HIP1 (histidine permease)
- LYP1 (lysine permease)
- MMP1 (S-methylmethionine permease MMP1)
- PUT4 (proline permease PUT4)
- SAM3 (bifunctional polyamine/amino acid permease SAM3)
- SSY1 (Ssy1p)
- TAT1 (amino acid transporter TAT1)
- TAT2 (aromatic amino acid transmembrane transporter TAT2)
- TPO5 (Tpo5p)
- VHC1 (Vhc1p)
